# Disruptive, Impulse Control, and Conduct Disorders

Organism: Homo sapiens
Source: DisGeNET, all sources
Class: Mental or Behavioral Dysfunction

Score 0.3 or more (3):
DRD3, DRD2, FOSB

Score below 0.1, mostly text-mined (64):
SLC6A3, IL6, FLG, CALCR, CALR, COMT, GRIN2B, IL1B, IL6R, SLC6A8, TNF, APRT, ENTPD1, GADD45A, NQO1, DRD1, DRD4, GNAS, CXCL2, HTR2A, HTR2C, KRT7, LMNA, LRP2, MFAP1,
NOS1, NPPB, OPRM1, PAFAH1B1, PIM1, PLAT, PLCD1, PLCG1, RYR2, CCL2, SLN, SOD2, ST2, TAL1, YWHAE, FZD4, BAG3, MCF2L, SF3B1, LPAR3, REM1, IL22, SCLY, TET2, DSCAML1,
LGR6, MARCHF7, WDR26, MRGPRX3, MRGPRX4, GPR151, IL23R, OXER1, ASXL1, GPRC6A, ANKK1, MRGPRX1, VN1R17P, GPR166P

UMLS: C0021122
